# tbx6 (T-box transcription factor 6)

Organism: Danio rerio
Source: UniBind robust binding sites
Method: ChIP-seq peaks with a well-placed motif match, within 1000 bases of a transcription start site

Genes with a site, most supported first (56):
- spink4 (serine peptidase inhibitor, Kazal type 4)
- acy3.2 (aspartoacylase (aminocyclase) 3, tandem duplicate 2)
- ENSDARG00000117824
- robo4 (roundabout, axon guidance receptor, homolog 4 (Drosophila))
- robo3 (roundabout, axon guidance receptor, homolog 3 (Drosophila))
- errfi1a (ERBB receptor feedback inhibitor 1a)
- cpn1 (carboxypeptidase N subunit 1)
- cyp2y3 (cytochrome P450, family 2, subfamily Y, polypeptide 3)
- neu4 (sialidase 4)
- wdr53 (WD repeat domain 53)
- 5S_rRNA
- ctnnb1 (catenin beta 1)
- tpi1b (triosephosphate isomerase 1b)
- lpcat3 (lysophosphatidylcholine acyltransferase 3)
- hcst (hematopoietic cell signal transducer)
- ctps1b (CTP synthase 1b)
- ppp1r3ca (protein phosphatase 1, regulatory subunit 3Ca)
- sema6d (semaphorin 6D)
- tpbg1b (trophoblast glycoprotein 1b)
- mgat1b (alpha-1,3-mannosyl-glycoprotein 2-beta-N-acetylglucosaminyltransferase b)
- foxc1a (forkhead box C1a)
- greb1l (GREB1 like retinoic acid receptor coactivator)
- spsb4a (splA/ryanodine receptor domain and SOCS box containing 4a)
- ociad1 (OCIA domain containing 1)
- jak2a (Janus kinase 2a)
- ripply1 (ripply transcriptional repressor 1)
- lmnb2 (lamin B2)
- onecut3a (one cut homeobox 3a)
- si:dkey-121a9.3 (si:dkey-121a9.3)
- nkain4 (sodium/potassium transporting ATPase interacting 4)
- plekhn1 (pleckstrin homology domain containing N1)
- mllt10 (MLLT10 histone lysine methyltransferase DOT1L cofactor)
- cdkn1bb (cyclin dependent kinase inhibitor 1Bb)
- mespbb (mesoderm posterior bb)
- foxb1a (forkhead box B1a)
- plcd3a (phospholipase C, delta 3a)
- usp31 (ubiquitin specific peptidase 31)
- kank2 (KN motif and ankyrin repeat domains 2)
- tsen54 (TSEN54 tRNA splicing endonuclease subunit)
- ripply2 (ripply transcriptional repressor 2)
- net1 (neuroepithelial cell transforming 1)
- ppp6r2a (protein phosphatase 6, regulatory subunit 2a)
- si:ch211-185j11.3
- txnrd2.2 (thioredoxin reductase 2, tandem duplicate 2)
- atf5a (activating transcription factor 5a)
- tgif2 (TGFB-induced factor homeobox 2)
- scube2 (signal peptide, CUB domain, EGF-like 2)
- anp32a (acidic nuclear phosphoprotein 32 family member A)
- cacna1sb (calcium voltage-gated channel subunit alpha1 Sb)
- ptch1 (patched 1)
- pdlim2 (PDZ and LIM domain 2 (mystique))
- piwil1 (piwi-like RNA-mediated gene silencing 1)
- fzd10 (frizzled class receptor 10)
- adgrd2 (adhesion G protein-coupled receptor D2)
- ing1 (inhibitor of growth family, member 1)
- lypd6b (LY6/PLAUR domain containing 6B)
